Organism: Homo sapiens
Source: Enrichr library CellMarker 2024
Set type: marker genes of a cell type
Resource: http://bio-bigdata.hrbmu.edu.cn/CellMarker/

Genes (120):
ITGAX MRC1 KIT FCGR3A HLA-DRA CSF3R CLEC5A CEACAM3 SIGLEC5 CD19 PCOLCE2 SPI1 ZAP70 MSR1 CHIT1 CD83 GYPA CD244 ITGAM LILRB2 VEGFA ITGA6 MME CD34 IL6ST
FCGR3B CD24 CHI3L1 SELL CD177 LYZ PGAP1 IL17RA CD84 FPR1 CD80 VCAM1 FCGR2A CD4 ME1 CD68 MS4A4A COL8A2 CD14 VCAN CD38 FCER2 IL12RB1 TLR9 ELANE
PTGDS CD81 LRP1 THBD CD69 ITGAV FLT3 SERPINA1 IL2RA IL2RB FCAR CXCL5 S100A9 TNFRSF10C GM2A MPO S100A12 CYBB CD200R1 CREB5 PPP1R9B MARCO CD9 CCR5 IL3RA
CEACAM8 PTPRC SIGLEC1 TLR2 CD33 CD1C ENPP3 SCARB2 CCR3 CCL7 S100A8 CEBPA PPIA CD93 G0S2 CD48 MNDA FGR DYSF CD163 CD86 DNASE2B PTGDR2 EMP1 TLR4
CD40 PECAM1 FASLG PDE4B FUT4 CCR4 IL18R1 CSF1R FCN1 PROM1 LY75 CCR2 CTSK CXCR3 FPR2 ATG7 CD22 CRISPLD2 SULT1C2 SIGLEC8

Gene set: Myeloid Cell Bone Marrow Human
